Disease: autosomal hemophilia A
Species: Mus musculus
Database: Alliance of Genome Resources disease annotations
Description: A hemophilia characterized by autosomal inheritance of a Factor VIII deficiency.
Identifier: DOID:0111823
Synonyms: autosomal factor VIII deficiency
Parent terms: is a autosomal genetic disease; is a hemophilia; is a factor VIII deficiency
Evidence codes: IEA electronic annotation

Associated genes (1):
- F8 (coagulation factor VIII): implicated via orthology, IEA based on F8 (Hsa), F8 (Rno)
